TCF7L2 (part 3 of 4)
Homo sapiens, Harmonizome dataset ENCODE Transcription Factor Targets

transcription factor 7-like 2 (T-cell specific, HMG-box). This gene encodes a high mobility group (HMG) box-containing transcription factor that plays a key role in the Wnt signaling pathway. The protein has been implicated in blood glucose homeostasis. Genetic variants of this gene are associated with increased risk of type 2 diabetes. Several transcript variants encoding multiple different isoforms have been found for this gene.[provided by RefSeq, Oct 2010] (NCBI Entrez Gene Database, 6934)

Link: http://www.ncbi.nlm.nih.gov/gene/6934
Set type: transcription factor
Association: target gene-transcription factor associations by binding of transcription factor near transcription start site of gene
Measurement: transcription factor DNA-binding by ChIP-seq

Genes, continued:
MBIP, MBLAC1, MBLAC2, MBNL1, MBNL2, MBNL3, MBOAT1, MBOAT2, MBOAT7, MBP, MBTD1, MBTPS1, MBTPS2, MC1R, MC5R, MCAM, MCAT, MCC, MCCC1, MCCC2, MCCD1, MCEE, MCF2L, MCF2L-AS1, MCF2L2,
MCFD2, MCIDAS, MCL1, MCM10, MCM2, MCM3, MCM3AP, MCM4, MCM5, MCM6, MCM7, MCM8, MCMBP, MCMDC2, MCOLN1, MCOLN2, MCOLN3, MCPH1, MCRIP1, MCRIP2, MCRS1, MCTP1, MCTP2, MCTS1, MCTS2,
MCU, MCUB, MCUR1, MDC1, MDFIC, MDGA1, MDH1, MDH1B, MDH2, MDK, MDM2, MDM4, MDN1, MDP1, ME1, ME2, ME3, MEA1, MEAF6, MEAK7, MECOM, MECR, MED1, MED10, MED11,
MED12L, MED13, MED13L, MED14, MED15, MED16, MED17, MED18, MED19, MED20, MED21, MED22, MED23, MED24, MED25, MED26, MED27, MED28, MED29, MED30, MED31, MED4, MED7, MED8, MED9,
MEDAG, MEF2A, MEF2D, MEFV, MEGF11, MEGF8, MEGF9, MEIG1, MEIS1, MEIS2, MELK, MELTF, MELTF-AS1, MEMO1, MEN1, MEOX1, MEOX2, MEPCE, MESD, MESP1, MESP2, MEST, MET, METAP1, METAP1D,
METAP2, METRN, METTL1, METTL13, METTL14, METTL15, METTL16, METTL17, METTL18, METTL21A, METTL22, METTL23, METTL25, METTL25B, METTL26, METTL2A, METTL2B, METTL3, METTL4, METTL5, METTL6, METTL8, METTL9, MEX3B, MEX3C,
MEX3D, MFAP1, MFAP3, MFAP3L, MFAP4, MFF, MFGE8, MFHAS1, MFN1, MFN2, MFNG, MFSD1, MFSD11, MFSD12, MFSD2A, MFSD6, MFSD8, MGA, MGAT2, MGAT4A, MGAT4B, MGAT5B, MGC12916, MGC16275, MGC2889,
MGC45800, MGC72080, MGLL, MGME1, MGMT, MGP, MGRN1, MGST2, MGST3, MIA2, MIB1, MICAL1, MICAL2, MICAL3, MICALL1, MICALL2, MICOS10, MICOS10-NBL1, MICOS13, MICU1, MICU2, MID1IP1, MID2, MIDEAS, MIDN,
MIEF2, MIER1, MIF, MIF4GD, MIGA2, MIIP, MIMS1, MINDY2, MINDY3, MINK1, MINPP1, MIOS, MIOX, MIPEP, MIPOL1, MIR1-1, MIR100, MIR100HG, MIR10A, MIR1181, MIR1204, MIR1224, MIR1226, MIR1229, MIR1245A,
MIR1245B, MIR1247, MIR1248, MIR1250, MIR1257, MIR125A, MIR1276, MIR128-1, MIR1281, MIR1282, MIR1288, MIR1292, MIR1293, MIR1305, MIR1307, MIR130B, MIR132, MIR135B, MIR141, MIR143, MIR144, MIR145, MIR1469, MIR147B, MIR148A,
MIR153-1, MIR1538, MIR1539, MIR155HG, MIR17, MIR17HG, MIR181A2HG, MIR181C, MIR18A, MIR1908, MIR191, MIR1915, MIR1915HG, MIR193A, MIR193B, MIR194-1, MIR196A2, MIR196B, MIR199B, MIR19A, MIR200C, MIR203A, MIR203B, MIR21, MIR210,
MIR210HG, MIR2110, MIR2114, MIR212, MIR215, MIR22, MIR2276, MIR2277, MIR22HG, MIR23A, MIR23AHG, MIR24-2, MIR26B, MIR27A, MIR2861, MIR296, MIR298, MIR301A, MIR301B, MIR30A, MIR30C1, MIR3123, MIR3131, MIR3134, MIR3141,
MIR3142, MIR3143, MIR3148, MIR3153, MIR3154, MIR3157, MIR3165, MIR3175, MIR3178, MIR3184, MIR3185, MIR3188, MIR3189, MIR3190, MIR3191, MIR3192, MIR3193, MIR31HG, MIR320A, MIR320C1, MIR324, MIR326, MIR330, MIR331, MIR33B,
MIR345, MIR3610, MIR3613, MIR3615, MIR3619, MIR3621, MIR3622A, MIR3622B, MIR3646, MIR3648-1, MIR3649, MIR3650, MIR3651, MIR3652, MIR3654, MIR3655, MIR3656, MIR365A, MIR3661, MIR3663, MIR3665, MIR3666, MIR3678, MIR3684, MIR3685,
MIR3687-1, MIR375, MIR378D2, MIR3912, MIR3913-1, MIR3913-2, MIR3917, MIR3922, MIR3926-1, MIR3926-2, MIR3928, MIR3935, MIR3936, MIR3936HG, MIR3939, MIR3960, MIR3977, MIR423, MIR425, MIR4257, MIR4258, MIR4263, MIR4269, MIR4273, MIR4276,
MIR4282, MIR4289, MIR4323, MIR4328, MIR4426, MIR4429, MIR4434, MIR4435-1, MIR4435-2, MIR4437, MIR4442, MIR4449, MIR4453, MIR4453HG, MIR4461, MIR4462, MIR4466, MIR4469, MIR4470, MIR4472-2, MIR4478, MIR4479, MIR4482, MIR4488, MIR4489,
MIR4492, MIR449C, MIR4500HG, MIR4503, MIR4505, MIR450A1, MIR450B, MIR4515, MIR4519, MIR451A, MIR451B, MIR4521, MIR4522, MIR4523, MIR4530, MIR4536-1, MIR4634, MIR4645, MIR4646, MIR4648, MIR4651, MIR4653, MIR4663, MIR4664, MIR4665,
MIR4669, MIR4674, MIR4678, MIR4684, MIR4687, MIR4690, MIR4707, MIR4708, MIR4710, MIR4711, MIR4713, MIR4715, MIR4716, MIR4727, MIR4729, MIR4732, MIR4733, MIR4734, MIR4738, MIR4739, MIR4740, MIR4741, MIR4754, MIR4756, MIR4757,
MIR4761, MIR4762, MIR4763, MIR4767, MIR4775, MIR4779, MIR4781, MIR4784, MIR4785, MIR4787, MIR4790, MIR4792, MIR4795, MIR4799, MIR484, MIR504, MIR542, MIR548AD, MIR548F1, MIR548H2, MIR548H4, MIR549A, MIR554, MIR563, MIR564,
MIR586, MIR589, MIR591, MIR611, MIR612, MIR614, MIR615, MIR622, MIR632, MIR636, MIR639, MIR644A, MIR646HG, MIR658, MIR661, MIR662, MIR663A, MIR663B, MIR664A, MIR7-3, MIR7-3HG, MIR718, MIR760, MIR9-1, MIR9-2,
MIR92B, MIR933, MIR935, MIR936, MIR942, MIR944, MIRLET7A2, MIRLET7A3, MIRLET7B, MIRLET7BHG, MIRLET7I, MIS12, MIS18BP1, MISO1, MISP, MITD1, MITF, MIX23, MIXL1, MKKS, MKLN1, MKNK1, MKNK2, MKRN1, MKRN2,
MKRN3, MKS1, MLEC, MLF1, MLH1, MLKL, MLLT10, MLLT10P1, MLLT11, MLLT3, MLLT6, MLST8, MLX, MLXIP, MLXIPL, MLYCD, MMAA, MMAB, MMACHC, MMADHC, MMGT1, MMP1, MMP11, MMP15, MMP16,
MMP17, MMP28, MMP3, MMRN2, MMS19, MMS22L, MMUT, MN1, MNAT1, MND1, MNMIP1, MNS1, MNT, MNX1, MOAP1, MOB1A, MOB1B, MOB2, MOB3A, MOB3B, MOB4, MOCOS, MOCS2, MOCS3, MOGS,
MOK, MON1A, MON1B, MON2, MORC2, MORC2-AS1, MORC3, MORC4, MORF4L1, MORF4L2, MORN1, MORN2, MORN4, MOSMO, MOSPD1, MOSPD2, MOSPD3, MOV10, MPC1, MPC2, MPDU1, MPG, MPHOSPH10, MPHOSPH6, MPHOSPH8,
MPI, MPLKIP, MPND, MPP1, MPP2, MPP3, MPP4, MPPE1, MPPED2, MPRIP, MPST, MPV17, MPV17L2, MPZL1, MPZL2, MPZL3, MRAS, MRC2, MRE11, MREG, MRFAP1, MRFAP1L1, MRGBP, MRI1, MRM1,
MRM3, MRNIP, MROH6, MROH7, MROH7-TTC4, MROH8, MRPL1, MRPL10, MRPL11, MRPL12, MRPL13, MRPL14, MRPL15, MRPL16, MRPL17, MRPL18, MRPL19, MRPL20, MRPL21, MRPL22, MRPL23, MRPL23-AS1, MRPL24, MRPL27, MRPL28,
MRPL3, MRPL30, MRPL32, MRPL33, MRPL34, MRPL35, MRPL36, MRPL38, MRPL39, MRPL4, MRPL40, MRPL41, MRPL42, MRPL43, MRPL44, MRPL45, MRPL45P2, MRPL46, MRPL47, MRPL48, MRPL49, MRPL50, MRPL51, MRPL52, MRPL53,
MRPL54, MRPL55, MRPL57, MRPL58, MRPL9, MRPS10, MRPS11, MRPS12, MRPS14, MRPS15, MRPS16, MRPS17, MRPS18A, MRPS18C, MRPS2, MRPS21, MRPS22, MRPS23, MRPS24, MRPS26, MRPS27, MRPS28, MRPS30, MRPS31, MRPS33,
MRPS34, MRPS35, MRPS5, MRPS7, MRPS9, MRRF, MRS2, MRTFA, MRTFB, MRTO4, MS4A6E, MS4A7, MS4A8, MSANTD2, MSANTD3, MSANTD4, MSH2, MSH6, MSI2, MSL1, MSL2, MSL3, MSL3B, MSLN, MSMO1,
MSN, MSRA, MSRB1, MSRB2, MSRB3, MST1, MST1P2, MST1R, MSTN, MSTO1, MSTO2P, MSX1, MSX2, MT1A, MT1E, MT1X, MT2A, MTA2, MTA3, MTAP, MTARC1, MTARC2, MTBP, MTCH1, MTCH2,
MTCL1, MTCL2, MTCP1, MTDH, MTERF1, MTERF2, MTERF3, MTERF4, MTF1, MTF2, MTFMT, MTFP1, MTFR1, MTFR1L, MTFR2, MTG2, MTHFD1, MTHFD1L, MTHFD2, MTHFD2L, MTHFR, MTHFS, MTIF2, MTIF3, MTM1,
MTMR10, MTMR11, MTMR12, MTMR14, MTMR2, MTMR4, MTMR6, MTMR8, MTMR9, MTMR9LP, MTNAP1, MTO1, MTOR, MTPAP, MTR, MTRES1, MTREX, MTRF1, MTRF1L, MTRFR, MTRR, MTSS2, MTTP, MTUS1, MTX1,
MTX2, MTX3, MUC1, MUC13, MUC15, MUC2, MUS81, MUTYH, MVB12A, MVD, MVK, MVP, MXD1, MXD3, MXD4, MXI1, MXRA7, MYADM, MYB, MYBBP1A, MYBL1, MYBPC2, MYC, MYCBP, MYCBP2,
MYCBPAP, MYCL, MYD88, MYDGF, MYEF2, MYEOV, MYG1, MYH10, MYH16, MYH7B, MYH9, MYL12A, MYL12B, MYLIP, MYLK-AS1, MYLK4, MYNN, MYO10, MYO15B, MYO18A, MYO19, MYO1B, MYO1C, MYO1D, MYO1E,
MYO1F, MYO1G, MYO5A, MYO5B, MYO5C, MYO6, MYO9A, MYO9B, MYOF, MYORG, MYOT, MYOZ3, MYPN, MYRIP, MYSM1, MZB1, MZT1, MZT2A, MZT2B, N4BP1, N4BP2, N4BP2L2, N4BP3, NAA10, NAA15,
NAA16, NAA20, NAA25, NAA30, NAA35, NAA38, NAA40, NAA50, NAA60, NAA80, NAAA, NAALADL2, NAB1, NAB2, NABP1, NABP2, NACA, NACA4P, NACC1, NACC2, NADK, NADK2, NAE1, NAF1, NAGA,
NAGK, NAGLU, NAGPA, NAGS, NAIF1, NALCN, NALF1, NALF2, NAMPT, NANOS1, NANP, NANS, NAP1L1, NAP1L4, NAP1L5, NAPA, NAPEPLD, NAPG, NAPRT, NARF, NARS1, NARS2, NASP, NAT10, NAT14,
NATD1, NAV2-AS4, NAXD, NAXE, NBAS, NBEA, NBEAL1, NBEAL2, NBL1, NBN, NBPF1, NBPF10, NBPF15, NBPF3, NBR1, NBR2, NCAM1, NCAPD2, NCAPD3, NCAPG, NCAPG2, NCAPH, NCBP1, NCBP2, NCBP3,
NCDN, NCEH1, NCK1, NCKAP1, NCKAP5L, NCLN, NCMAP, NCOA2, NCOA3, NCOA4, NCOA5, NCOA7, NCOR1, NCOR2, NCR3LG1, NCSTN, NDC1, NDC80, NDE1, NDEL1, NDFIP1, NDFIP2, NDNF, NDOR1, NDP,
NDRG1, NDRG2, NDRG3, NDST2, NDST3, NDST4, NDUFA1, NDUFA10, NDUFA11, NDUFA12, NDUFA13, NDUFA2, NDUFA3, NDUFA5, NDUFA6, NDUFA7, NDUFAB1, NDUFAF1, NDUFAF2, NDUFAF3, NDUFAF4, NDUFAF5, NDUFAF6, NDUFAF7, NDUFAF8,
NDUFB1, NDUFB10, NDUFB11, NDUFB2, NDUFB3, NDUFB5, NDUFB6, NDUFB7, NDUFB8, NDUFB9, NDUFC1, NDUFC2, NDUFC2-KCTD14, NDUFS1, NDUFS3, NDUFS4, NDUFS5, NDUFS6, NDUFS7, NDUFS8, NDUFV1, NDUFV2, NDUFV3, NEAT1, NEBL,
NECAP1, NECAP2, NECTIN1, NECTIN2, NECTIN3, NECTIN3-AS1, NEDD1, NEDD4, NEDD4L, NEDD8, NEDD8-MDP1, NEFH, NEFL, NEGR1, NEIL1, NEIL2, NEIL3, NEK1, NEK2, NEK3, NEK4, NEK6, NEK7, NEK8, NEK9,
NELFA, NELFB, NELFCD, NEMF, NEMP1, NEMP2, NENF, NEO1, NES, NETO2, NEU1, NEU3, NEURL1B, NEURL2, NEURL4, NEUROG1, NEUROG2, NF1, NF2, NFAT5, NFATC1, NFATC2, NFATC2IP, NFATC3, NFATC4,
NFE2, NFE2L1, NFE2L2, NFE2L3, NFIA, NFIC, NFIL3, NFKB1, NFKB2, NFKBIA, NFKBIB, NFKBID, NFKBIL1, NFKBIZ, NFS1, NFU1, NFX1, NFXL1, NFYA, NFYB, NFYC, NGDN, NGLY1, NGRN, NHEG1,
NHEJ1, NHERF1, NHLH2, NHLRC1, NHLRC2, NHLRC3, NHLRC4, NHP2, NHS, NHSL1, NHSL1-AS1, NHSL2, NHSL3, NIBAN1, NIBAN2, NICN1, NID1, NIF3L1, NIFK, NIM1K, NIN, NINL, NIP7, NIPA1, NIPA2,
NIPAL1, NIPAL2, NIPAL3, NIPBL, NIPSNAP1, NIPSNAP2, NIPSNAP3A, NIT1, NKAIN2, NKAIN3, NKAP, NKAPD1, NKAPP1, NKD1, NKIRAS1, NKIRAS2, NKRF, NKTR, NKX2-2, NKX6-1, NKX6-3, NLE1, NLN, NLRP14, NLRP6,
NMBR, NMD3, NME1, NME1-NME2, NME2, NME3, NME5, NME6, NME7, NME9, NMI, NMNAT1, NMNAT2, NMRAL1, NMRAL2P, NMRK1, NMT1, NMT2, NMU, NNMT, NNT, NOA1, NOB1, NOC2L, NOC3L,
NOC4L, NOCT, NOD1, NOD2, NODAL, NOG, NOL10, NOL11, NOL12, NOL3, NOL6, NOL7, NOL8, NOL9, NOLC1, NOM1, NONO, NOP10, NOP14, NOP14-AS1, NOP16, NOP2, NOP53, NOP56, NOP58,
NOP9, NOS1AP, NOSIP, NOTCH1, NOTCH2, NOTCH2NLA, NOTUM, NOXA1, NOXO1, NPAP1, NPAS2, NPAT, NPBWR1, NPC1, NPC2, NPDC1, NPEPPS, NPHP3, NPHP3-ACAD11, NPHP3-AS1, NPHP4, NPL, NPLOC4, NPM1, NPM3,
NPNT, NPPC, NPR1, NPR3, NPRL3, NPTN, NPTX1, NPTXR, NPY1R, NPY2R, NPY4R, NQO1, NQO2, NR0B2, NR1D1, NR1D2, NR1H2, NR1H3, NR1H4, NR1I2, NR2C1, NR2C2, NR2C2AP, NR2F1, NR2F2,
NR2F6, NR3C2, NR4A2, NR4A3, NR6A1, NRAD1, NRAP, NRARP, NRAS, NRBF2, NRBP1, NRDC, NRF1, NRG2, NRG3, NRIP1, NRK, NRM, NRP1, NRP2, NRROS, NRSN2, NSA2, NSD1, NSDHL,
NSFL1C, NSG2, NSL1, NSMAF, NSMCE1, NSMCE2, NSMCE3, NSMCE4A, NSMF, NSRP1, NSUN2, NSUN3, NSUN4, NSUN5, NSUN6, NT5C, NT5C1A, NT5C2, NT5C3A, NT5DC1, NT5DC2, NT5DC3, NT5E, NT5M, NTHL1,
NTMT1, NTMT2, NTN3, NTN4, NTNG2, NTPCR, NTRK2, NTSR1, NTSR2, NUAK1, NUAK2, NUBP1, NUBP2, NUBPL, NUCB1, NUCKS1, NUCLEOLIN, NUDCD1, NUDCD2, NUDCD3, NUDT13, NUDT15, NUDT16L2P, NUDT17, NUDT18,
NUDT19, NUDT2, NUDT21, NUDT22, NUDT3, NUDT4, NUDT4B, NUDT5, NUDT6, NUDT8, NUDT9, NUF2, NUFIP1, NUFIP2, NUMA1, NUMB, NUP107, NUP133, NUP153, NUP155, NUP160, NUP188, NUP205, NUP210, NUP214,
NUP35, NUP37, NUP42, NUP43, NUP50, NUP54, NUP58, NUP62, NUP62CL, NUP85, NUP88, NUP93, NUP98, NUPR1, NUS1, NUSAP1, NUTF2, NVL, NWD1, NXF1, NXPE3, NXT1, NXT2, NYAP1, NYX,
OAF, OARD1, OAS1, OAS3, OAT, OAZ2, OAZ3, OBI1, OBSL1, OC90, OCEL1, OCIAD1, OCIAD2, OCLN, ODAD1, ODAD2, ODAD3, ODAD4, ODAM, ODC1, ODF2, ODF2L, ODR4, OFD1, OGA,
OGDH, OGDHL, OGFOD1, OGFOD2, OGFOD3, OGFR, OGFRL1, OGG1, OGT, OIP5, OIP5-AS1, OLA1, OLFML2A, OLFML2B, OLMALINC, OLR1, OMA1, ONECUT2, ONECUT3, OOEP, OPA1, OPA3, OPHN1, OPLAH, OPN3,
OPN4, OPTN, OR10V2P, OR13C2, OR1F2P, OR2W3, OR4C45, OR4D5, OR4K5, OR51G2, OR5A1, OR6C74, OR7A10, OR7G3, ORAI1, ORAI3, ORC1, ORC2, ORC3, ORC4, ORC5, ORC6, ORMDL1, ORMDL2, ORMDL3,
OS9, OSBP, OSBP2, OSBPL10, OSBPL11, OSBPL1A, OSBPL2, OSBPL3, OSBPL6, OSBPL7, OSBPL8, OSBPL9, OSCAR, OSCP1, OSER1, OSGEP, OSGEPL1, OSGIN1, OSGIN2, OSMR, OSR2, OST4, OSTC, OSTCP1, OSTF1,
OSTM1, OTUB1, OTUD1, OTUD3, OTUD4, OTUD5, OTUD6B, OTUD7B, OTULIN, OTULINL, OTX1, OVOL2, OXA1L, OXCT1, OXLD1, OXNAD1, OXR1, OXSM, OXSR1, P2RX1, P2RX4, P2RX5, P2RX5-TAX1BP3, P2RY11, P2RY2,
P3H1, P3H2, P3H3, P3H4, P4HA1, P4HA2, P4HB, P4HTM, PA2G4, PA2G4P4, PAAF1, PABIR1, PABIR2, PABIR3, PABPC1, PABPC1L, PABPC4, PABPC4L, PABPN1, PACC1, PACRG, PACRGL, PACS1, PACSIN2, PACSIN3,
PAF1, PAFAH1B1, PAFAH1B2, PAFAH1B3, PAFAH2, PAG1, PAGR1, PAICS, PAIP1, PAIP2, PAIP2B, PAK1, PAK1IP1, PAK4, PAK6-AS1, PALB2, PALD1, PALM3, PALMD, PALS1, PALS2, PAM, PAM16, PAN2, PAN3,
PAN3-AS1, PANK1, PANK2, PANK3, PANX1, PAPOLA, PAPOLG, PAPSS1, PAPSS2, PAQR3, PAQR4, PAQR5, PAQR8, PARD3, PARD3B, PARD6A, PARD6B, PARK7, PARL, PARN, PARP1, PARP10, PARP12, PARP14, PARP16,
PARP2, PARP3, PARP4, PARP6, PARP8, PARP9, PARPBP, PARS2, PART1, PARVA, PASK, PATJ, PATL1, PATZ1, PAWR, PAX2, PAX5, PAX6-AS1, PAXBP1, PAXBP1-AS1, PAXIP1, PAXX, PBDC1, PBK, PBLD,
PBRM1, PBX1, PBX2, PBX3, PBX4, PC, PCBD2, PCBP1, PCBP1-AS1, PCBP2, PCBP3, PCBP4, PCCA, PCCB, PCDH1, PCDH12, PCDH18, PCDH7, PCDH9, PCDHA5, PCDHAC2, PCDHB10, PCDHB2, PCDHB4, PCDHGB2,
PCDHGB7, PCDHGC3, PCED1B, PCF11, PCGEM1, PCGF1, PCGF2, PCGF5, PCGF6, PCID2, PCIF1, PCLAF, PCLO, PCM1, PCMT1, PCMTD1, PCMTD2, PCNA, PCNA-AS1, PCNP, PCNT, PCNX1, PCNX2, PCNX3, PCNX4,
PCOLCE2, PCOTH, PCSK1, PCSK4, PCSK5, PCSK7, PCSK9, PCTP, PCYOX1L, PCYT1A, PCYT2, PDAP1, PDCD10, PDCD11, PDCD2, PDCD2L, PDCD4, PDCD5, PDCD6, PDCD6IP, PDCD7, PDCL, PDCL3, PDE10A, PDE12,
PDE3A, PDE3B, PDE4A, PDE4D, PDE4DIP, PDE5A, PDE6D, PDE7A, PDE7B, PDE8A, PDF, PDGFA, PDGFB, PDGFC, PDGFD, PDHA1, PDHB, PDHX, PDIA3, PDIA4, PDIA5, PDIK1L, PDK1, PDK2, PDK3,
PDK4, PDLIM1, PDLIM2, PDLIM3, PDLIM4, PDLIM5, PDLIM7, PDP1, PDP2, PDS5A, PDS5B, PDSS1, PDSS2, PDXDC1, PDXDC2P-NPIPB14P, PDXP, PDZD11, PDZD4, PDZD7, PDZD8, PDZK1, PEA15, PEAK1, PEAR1, PEBP1,
PECR, PEDS1, PEDS1-UBE2V1, PEF1, PEG10, PELI1, PELI2, PELO, PELP1, PEMT, PER1, PER2, PERP, PET100, PET117, PEX1, PEX10, PEX11B, PEX11G, PEX12, PEX13, PEX16, PEX19, PEX2, PEX26,
PEX3, PEX39, PEX5, PEX6, PEX7, PFAS, PFDN1, PFDN2, PFDN4, PFDN5, PFKFB2, PFKFB3, PFKL, PFKM, PFN1, PFN2, PFN4, PGAM2, PGAP1, PGAP2, PGAP3, PGAP4, PGAP6, PGBD1, PGBD4,
PGC, PGD, PGGT1B, PGK1, PGLS, PGM1, PGM2, PGM2L1, PGM3, PGP, PGR, PGRMC1, PGRMC2, PGS1, PHACTR1, PHACTR4, PHAF1, PHAX, PHB1, PHB2, PHC1, PHC3, PHETA1, PHF1, PHF10,
PHF11, PHF12, PHF13, PHF14, PHF19, PHF20L1, PHF21A, PHF21B, PHF23, PHF5A, PHF6, PHF7, PHF8, PHGDH, PHIP, PHKA1, PHKA2, PHKB, PHKG1, PHKG2, PHLDA1, PHLDA2, PHLDA3, PHLDB1, PHLDB3,
PHLPP1, PHOSPHO1, PHOSPHO2, PHOSPHO2-KLHL23, PHPT1, PHRF1, PHTF1, PHTF2, PHYH, PI3, PI4K2A, PI4KA, PI4KB, PIAS1, PIAS2, PIAS3, PIAS4, PIBF1, PICALM, PICK1, PICSAR, PIERCE1, PIEZO1, PIF1, PIGA,
PIGB, PIGC, PIGF, PIGG, PIGH, PIGK, PIGL, PIGM, PIGN, PIGO, PIGP, PIGQ, PIGT, PIGU, PIGV, PIGW, PIGX, PIGY, PIGZ, PIH1D1, PIH1D2, PIK3AP1, PIK3C2G, PIK3C3, PIK3CA,
PIK3CD, PIK3IP1, PIK3R1, PIK3R2, PIK3R3, PIK3R4, PIKFYVE, PILRB, PIM1, PIM2, PIM3, PIMREG, PIN4, PINK1, PINX1, PIP4K2B, PIP4P1, PIP4P2, PIP5K1A, PIP5K1C, PIP5KL1, PIR, PITHD1, PITPNA, PITPNC1,
PITPNM1, PITPNM3, PITRM1, PITX1, PJA1, PJA2, PJVK, PKD2, PKD2L2, PKDCC, PKIA, PKIB, PKIG, PKM, PKMYT1, PKN1, PKN2, PKN3, PKNOX1, PKP1, PKP2, PKP3, PKP4, PLA2G12A, PLA2G2E,
PLA2G4A, PLA2G4B, PLA2G4C, PLA2G4D, PLA2G6, PLA2G7, PLAA, PLAAT1, PLAAT3, PLAAT5, PLAC8, PLAG1, PLAGL2, PLAT, PLAU, PLAUR, PLBD1, PLBD2, PLCB3, PLCB4, PLCD3, PLCE1, PLCG1, PLCH1, PLCL1,
PLCXD2, PLD1, PLD2, PLD3, PLD6, PLEC, PLEK2, PLEKHA1, PLEKHA2, PLEKHA3, PLEKHA5, PLEKHA7, PLEKHA8, PLEKHA8P1, PLEKHB2, PLEKHF1, PLEKHF2, PLEKHG1, PLEKHG2, PLEKHG3, PLEKHG4, PLEKHH1, PLEKHH3, PLEKHJ1, PLEKHM3,
PLEKHN1, PLEKHO1, PLEKHO2, PLGRKT, PLIN1, PLIN3, PLK1, PLK2, PLK3, PLK4, PLLP, PLOD2, PLOD3, PLP2, PLPBP, PLPP1, PLPP2, PLPP3, PLPP5, PLPP6, PLPPR1, PLRG1, PLS1, PLS3, PLSCR1,
PLSCR3, PLSCR4, PLTP, PLXDC1, PLXDC2, PLXNA2, PLXNA3, PLXNA4, PLXNB1, PLXNB2, PLXNB3, PLXND1, PM20D1, PM20D2, PMAIP1, PMEL, PMEPA1, PMF1, PMF1-BGLAP, PML, PMM2, PMPCA, PMPCB, PMS1, PMS2,
PMS2P1, PMS2P3, PMS2P4, PMVK, PNISR, PNKP, PNLIPRP2, PNMA1, PNN, PNO1, PNP, PNPLA1, PNPLA2, PNPLA3, PNPLA4, PNPLA6, PNPLA7, PNPLA8, PNPO, PNPT1, PNRC1, PNRC2, POC1A, POC1B, POC1B-GALNT4,
POC5, PODNL1, PODXL, POFUT1, POFUT3, POFUT4, POGK, POGLUT2, POGLUT3, POGZ, POLA1, POLA2, POLB, POLD1, POLD2, POLD3, POLD4, POLDIP2, POLDIP3, POLE2, POLE3, POLE4, POLG, POLG2, POLH,
POLI, POLK, POLM, POLQ, POLR1A, POLR1B, POLR1C, POLR1D, POLR1E, POLR1F, POLR1G, POLR2A, POLR2B, POLR2C, POLR2D, POLR2E, POLR2G, POLR2H, POLR2I, POLR2J4, POLR2K, POLR2L, POLR2M, POLR3A, POLR3B,
POLR3C, POLR3D, POLR3E, POLR3F, POLR3G, POLR3GL, POLR3H, POLR3K, POLRMT, POM121, POM121L2, POMK, POMP, POMT2, PON2, POP4, POP5, POP7, POPDC1, POPDC1-AS1, POPDC3, POR, POT1, POU2F1, POU2F2,
POU2F3, POU3F2, POU3F3, POU4F1, POU6F1, PPA1, PPA2, PPAN, PPAN-P2RY11, PPARD, PPARGC1A, PPARGC1B, PPAT, PPBPP2, PPCDC, PPCS, PPDPF, PPFIA1, PPFIA3, PPFIBP1, PPFIBP2, PPHLN1, PPIA, PPIB, PPIC,
PPID, PPIEL, PPIF, PPIG, PPIH, PPIL1, PPIL3, PPIL4, PPIL6, PPL, PPM1B, PPM1D, PPM1G, PPM1H, PPM1K, PPM1L, PPME1, PPOX, PPP1CA, PPP1CB, PPP1CC, PPP1R12A, PPP1R12B, PPP1R13L, PPP1R14B,
PPP1R14C, PPP1R15A, PPP1R15B, PPP1R2, PPP1R27, PPP1R35, PPP1R36, PPP1R37, PPP1R3B, PPP1R3C, PPP1R3D, PPP1R3E, PPP1R3F, PPP1R7, PPP1R8, PPP1R9A, PPP1R9B, PPP2CA, PPP2CB, PPP2R1A, PPP2R1B, PPP2R2A, PPP2R3B, PPP2R3C, PPP2R5A,
PPP2R5B, PPP2R5E, PPP3CA, PPP3CA-DT, PPP3CB, PPP3CC, PPP3R1, PPP4R1, PPP4R1L, PPP4R2, PPP4R3A, PPP4R3B, PPP5C, PPP6C, PPP6R1, PPP6R3, PPRC1, PPT1, PPTC7, PPWD1, PQBP1, PRAC1, PRAC2, PRADC1, PRAF2,
PRAG1, PRAME, PRC1, PRCC, PRCD, PRCP, PRDM1, PRDM10, PRDM10-DT, PRDM2, PRDM4, PRDM5, PRDX1, PRDX2, PRDX3, PRDX4, PRDX5, PRDX6, PREB, PRECSIT, PRELID1, PRELID2, PRELID3A, PRELID3B, PREP,
PREPL, PREX1, PRH1-PRR4, PRICKLE1, PRICKLE3, PRICKLE4, PRIM1, PRIM2, PRIMPOL, PRKAA1, PRKAA2, PRKAB1, PRKAB2, PRKACA, PRKACB, PRKAG1, PRKAG2, PRKAR1A, PRKAR1B, PRKAR2A, PRKAR2B, PRKCA, PRKCD, PRKCE, PRKCG,
PRKCH, PRKCI, PRKCSH, PRKDC, PRKG1, PRKN, PRKRA, PRKRIP1, PRKX, PRM1, PRM3, PRMT1, PRMT2IP, PRMT3, PRMT5, PRMT6, PRMT7, PRMT9, PRNP, PROB1, PROC, PROCA1, PROCR, PROKR1, PRORP,
PRORSD1P, PROS1, PROSER1, PROSER2, PROSER3, PROX1, PRP4K, PRPF18, PRPF19, PRPF3, PRPF31, PRPF38A, PRPF38B, PRPF39, PRPF4, PRPF40A, PRPF40B, PRPF6, PRPF8, PRPS1, PRPS2, PRPSAP1, PRR11, PRR12, PRR13,
PRR14, PRR14L, PRR15, PRR15L, PRR18, PRR19, PRR34, PRR5L, PRR7, PRRC1, PRRC2C, PRRG1, PRRG2, PRRG4, PRRT1, PRRT2, PRRT4, PRRX1, PRSS21, PRSS23, PRSS33, PRSS35, PRSS36, PRSS41, PRTFDC1,
PRTG, PRXL2A, PRXL2C, PSAP, PSAT1, PSCA, PSD, PSD3, PSEN1, PSEN2, PSENEN, PSIP1, PSKH1, PSMA1, PSMA2, PSMA3, PSMA3-AS1, PSMA4, PSMA5, PSMA6, PSMA7, PSMB1, PSMB10, PSMB2, PSMB3,
PSMB4, PSMB5, PSMB6, PSMB7, PSMB8, PSMC2, PSMC3, PSMC3IP, PSMC4, PSMC5, PSMC6, PSMD1, PSMD10, PSMD11, PSMD12, PSMD13, PSMD14, PSMD3, PSMD4, PSMD5, PSMD6, PSMD7, PSMD8, PSMD9, PSME2,
PSME3, PSME3IP1, PSME4, PSMG1, PSMG2, PSMG3, PSMG4, PSPC1, PSPH, PSRC1, PSTK, PTAR1, PTBP1, PTBP2, PTBP3, PTCD1, PTCD2, PTCD3, PTDSS1, PTDSS2, PTEN, PTENP1, PTER, PTGER4, PTGES,
PTGES2, PTGES3, PTGFRN, PTGIS, PTGR1, PTGS2, PTHLH, PTK2, PTK2B, PTK6, PTK7, PTMA, PTMS, PTOV1, PTP4A1, PTP4A2, PTPA, PTPDC1, PTPMT1, PTPN1, PTPN11, PTPN12, PTPN13, PTPN14, PTPN18,
PTPN2, PTPN21, PTPN23, PTPN4, PTPN6, PTPRE, PTPRG, PTPRH, PTPRJ, PTPRK, PTPRM, PTPRS, PTPRU, PTRH1, PTRH2, PTRHD1, PTS, PTTG1, PTTG1IP, PTX3, PUDP, PUF60, PUM1, PUM3, PURA,
PURB, PUS1, PUS10, PUS7, PUS7L, PUSL1, PVR, PVT1, PWP1, PWP2, PWWP2A, PWWP2B, PXDC1, PXK, PXMP4, PXT1, PXYLP1, PYCARD, PYCR1, PYCR2, PYDC1, PYGB, PYGL, PYGM, PYGO1,
PYGO2, PYROXD1, PYROXD2, PYY, QARS, QDPR, QKI, QNG1, QPCT, QPCTL, QPRT, QRICH1, QRSL1, QSER1, QSOX1, QSOX2, QTMAN, QTRT2, R3HCC1, R3HCC1L, R3HDM1, RAB10, RAB11A, RAB11B, RAB11FIP1,
RAB11FIP2, RAB11FIP3, RAB11FIP5, RAB12, RAB13, RAB14, RAB17, RAB18, RAB1A, RAB1B, RAB20, RAB21, RAB22A, RAB23, RAB24, RAB26, RAB27A, RAB27B, RAB28, RAB29, RAB2A, RAB2B, RAB30, RAB31, RAB32,
RAB33A, RAB33B, RAB34, RAB35, RAB36, RAB39A, RAB3A, RAB3GAP1, RAB3GAP2, RAB3IP, RAB40C, RAB43, RAB4B, RAB4B-EGLN2, RAB5A, RAB5B, RAB5C, RAB5IF, RAB6A, RAB6B, RAB7A, RAB8A, RAB8B, RABEP2, RABEPK,
RABGAP1, RABGAP1L, RABGEF1, RABGGTA, RABGGTB, RABIF, RABL3, RABL6, RAC1, RAC3, RACGAP1, RAD1, RAD17, RAD18, RAD21, RAD21-AS1, RAD23A, RAD23B, RAD50, RAD51, RAD51AP1, RAD51C, RAD51D, RAD51L3-RFFL, RAD52,
RAD54B, RAD54L, RAD9A, RAD9B, RADX, RAE1, RAET1E, RAET1G, RAET1K, RAET1L, RAF1, RAI1, RALA, RALB, RALBP1, RALGAPA1, RALGAPA2, RALGAPB, RALGDS, RALGPS2, RALY, RALYL, RAMAC, RAMP1, RAN,
RANBP1, RANBP10, RANBP2, RANBP6, RANBP9, RANGAP1, RANGRF, RAP1A, RAP1B, RAP1GAP, RAP1GDS1, RAP2A, RAP2B, RAP2C, RAPGEF1, RAPGEF3, RAPGEF5, RAPGEF6, RAPH1, RARA, RARB, RARRES1, RARS1, RARS2, RASA1,
RASA2, RASAL1, RASAL2, RASEF, RASGEF1A, RASIP1, RASL11A, RASSF1, RASSF10, RASSF3, RASSF4, RASSF5, RASSF6, RASSF8, RASSF9, RAVER1, RAVER2, RB1, RB1CC1, RBBP4, RBBP5, RBBP6, RBBP7, RBBP8, RBBP8NL,
RBBP9, RBCK1, RBFA, RBFOX3, RBIS, RBKS, RBL1, RBL2, RBM10, RBM12, RBM12B, RBM12B-AS1, RBM14, RBM14-RBM4, RBM15, RBM15B, RBM17, RBM18, RBM19, RBM20, RBM22, RBM23, RBM24, RBM25, RBM26,
RBM26-AS1, RBM27, RBM28, RBM3, RBM33, RBM34, RBM38, RBM39, RBM4, RBM41, RBM42, RBM43, RBM45, RBM47, RBM48, RBM4B, RBM5, RBM6, RBM7, RBM8A, RBMS1, RBMS3, RBMX, RBMX2, RBMXL1,
RBP1, RBP4, RBP5, RBPJ, RBPMS, RBPMS2, RBSN, RBX1, RC3H2, RCAN1, RCAN2, RCAN3, RCAN3AS, RCBTB1, RCBTB2, RCC1, RCC2, RCCD1, RCE1, RCHY1, RCL1, RCN1, RCN2, RCN3, RCOR1,
RCOR2, RCOR3, RCSD1, RDH10, RDH11, RDH12, RDH13, RDH14, RDH16, RDH5, RDX, RECK, RECQL, RECQL4, RECQL5, REEP3, REEP4, REEP5, REEP6, REG1CP, REL, RELA, RELCH, RELL1, RELL2,
RELT, REPIN1, REPS1, REPS2, RER1, RERE, REREP3, RERG, RESF1, REST, RETREG2, RETREG3, RETSAT, REV1, REV3L, REX1BD, REXO1, REXO2, REXO4, RFC1, RFC2, RFC3, RFC4, RFC5, RFESD
